# gastrointestinal cancer cell

Organism: Homo sapiens
Source: Harmonizome dataset TISSUES Curated Tissue Protein Expression Evidence Scores
Set type: tissue
Association: protein-tissue associations by integrating evidence from manual literature curation
Measurement: association by literature curation

Genes (284):
GTF2IRD1, PDIA3, CAD, ASS1, MAP4, PEX19, GSTP1, CD44, CMPK1, TPI1, BTF3, STARD10, OTUD4, PEDS1-UBE2V1, THRAP3, PPP1CB, MIR4315-2, RPS29, YWHAB, CTNNA1, OCLN, RAN, DNAAF5, NDUFB9, SLC11A2,
CAPRIN1, EEF1D, CUL3, KRT8, UBXN11, STUB1, NIP7, UMPS, GOSR1, RPS18, ATIC, NPM1, CWC27, G3BP2, ATP5F1A, ABCC3, ENC1, BCL2L1, ALDH1L1, WWOX, ANXA13, PDGFRA, DCAF8, P4HB, MCM2,
RPS15A, TPM3, HNRNPF, ANXA3, PHB2, PSMB6, CCKBR, RPS18P12, MRPL49, SSR2, CDC20, YWHAG, PARP1, COL3A1, TDRD6, FERMT2, PPP6R3, EWSR1, JAK1, U2AF1L4, ALAS1, U2AF2, RMC1, GALNT10, PYGB,
DEAF1, EIF3K, ADGRE5, CALR, CLCN3, SEL1L3, CAMLG, ATAD3A, FKBP2, RAB21, ATXN2L, GAPDH, PYCR2, CDX2, MACC1, DSG2, IGF2BP2, LITAF, GADD45G, RAB23, SLC35A3, CHORDC1, GUCY2C, ST3GAL4, PTGES,
NOTUM, LARP4, TP53I3, CTNNB1, PRRC2C, B3GALT1, E2F5, KCTD5, EEF1A1, RNGTT, TP53I11, CHEK2, NOXA1, SRP14, FGFR3, SND1, NR4A1, CTSZ, MBNL2, ALDOA, HMOX2, ANXA2, GPA33, CFLAR, MIR4315-1,
SMAD2, EPCAM, RAB22A, DYRK1B, PRDX2, SLC39A10, ZG16, WSB2, EIF6, MYO10, CLNS1A, CACYBP, SYMPK, MYH14, AK2, HAUS5, LRPPRC, PRPS1, AHCY, CEACAM1, ENO1, FTH1, PPP1CA, RUVBL1, CASK,
HSPH1, KRT7, GADD45A, CXCL17, NAPEPLD, LRRC66, INO80B, PGK1, CDH17, IFT38, RNASEL, SMU1, VTA1, FOXH1, PPP1CC, RPL13, ZMYND11, FURIN, EREG, SRSF1, HDAC5, B3GALT5, RAB19, RUVBL2, BRAF,
CDK5RAP3, RPL3, CCT7, SMAD3, LGALS4, KRAS, TGM2, ALDH9A1, NOS2, CDC25C, CKB, CNDP2, LARP1, RAP1B, HNRNPDL, SNRPA1, NEMF, TYMS, FAM110B, WDR77, PTBP1, SUMO1, CBX8, ASMTL, CLDN7,
NCF2, PYCR1, GADD45GIP1, PEDS1, HNRNPA0, ANXA7, HSPA9, WARS1, AXL, GLS, PRRC2B, CLIC5, HSPA5, BCLAF1, EIF3E, TUBB, RPS8, FOXM1, EI24, GNB3, SRRM1, UBE2V2, CARS2, ATP7A, ISX,
QDPR, E2F4, PABPC1, HSP90AB1, ENTR1, RPL24, RPL9, GTF2I, VIRMA, PTOV1, HSPA8, ITPA, PDE5A, TSPAN8, IQGAP1, ABCB5, ABCE1, RNF43, KIF18A, USH1C, DUSP18, UBE2S, COPZ1, G3BP1, SLC25A3,
GOLGA2, LPAR2, SULT1A1, GADD45B, SRRM2, FERMT1, DDOST, ASPM, PHC2, LGALS8, KRT18, PTK7, MDM4, TSHZ1, ADGRG1, HSPD1, RTEL1, PKP3, IQCB1, CDX1, RPS3, GPRC5A, ZNF468, RPRD1A, RPS20,
SDCCAG8, ATP8B1, RPS6, UBE2K, MTDH, MIS18BP1, REG4, IL37, MAP2K2
